GO term: nucleoside diphosphate metabolic process
Species: Homo sapiens
Database: Gene Ontology annotations
Description: The chemical reactions and pathways involving a nucleoside diphosphate, a compound consisting of a nucleobase linked to a deoxyribose or ribose sugar esterified with diphosphate on the sugar.
Identifier: GO:0009132
Synonyms: nucleoside diphosphate metabolism
Parent terms: is a nucleoside phosphate metabolic process
Child terms with annotated genes: nucleoside diphosphate biosynthetic process (14); nucleoside diphosphate catabolic process (49); purine nucleoside diphosphate metabolic process (57); pyrimidine nucleoside diphosphate metabolic process (11); ribonucleoside diphosphate metabolic process (71)
Aspect: biological process
Evidence codes: IDA direct assay

Genes annotated directly (1):
- NME1 (NME/NM23 nucleoside diphosphate kinase 1): involved in, IDA PMID:19956735; IDA PMID:23519676; IDA PMID:33903070

Further genes annotated to more specific terms (74):
FOXK1, PFKFB2, PGK1, UCP2, ENTPD3, MPP1, ADPGK, PGAM4, DHODH, CMPK2, CASK, UMPS, PKLR, RRM2, NUDT18, BAD, PGM1, AMPD3, ENTPD6, GAPDHS, AK5, ENTPD8, ALDOA, TJP2, ENO1,
PKM, ALDOB, NUDT5, DTYMK, PGAM2, PGAM1, ENTPD1, ENTPD5, PFKFB1, RRM2B, CAD, DLG2, TPI1, ENTPD2, CMPK1, AK3, AK4, HK2, PGK2, AK4P3, GAPDH, LDHA, GPI, PFKM, RRM1,
PFKL, AK1, MAGI3, ENO4, ALDOC, PFKP, PFKFB3, AK2, FOXK2, AK9, GUK1, ENO2, PFKFB4, HK3, NT5E, CARD11, ENTPD7, DLG1, ENO3, BPGM, HKDC1, HK1, GCK, ENTPD4
